Irregular ossification of hand bones
Homo sapiens, Human Phenotype Ontology gene annotations

Identifier: HP:0004280
Parent terms: is a Abnormal hand bone ossification

Genes with this phenotype in their diseases (1):
- PTCH1 (patched 1): basal cell nevus syndrome 1 (OMIM:109400)
